# RET human kinase ARCHS4 coexpression

Organism: Homo sapiens
Source: Enrichr library ARCHS4 Kinases Coexp
Set type: genes whose expression correlates most with the named gene across public RNA-seq samples
Resource: http://amp.pharm.mssm.edu/archs4

Genes (299):
FREM2, SLC25A24P1, RPS6P7, NBPF4, YWHAG, N4BP3, SEC16A, ZFYVE28, SMARCD2, SLC10A4, AP1S1, AKT1, HOXC6, CALCR, PFKL, PAK4, DDR1, BARX1, GTPBP6, MREG, ALK, SLC2A4RG, TMEM164, CXXC5, BCL9L,
THOC7, OBSL1, INPPL1, HSPB1, SLC22A5, AP1M2, NPEPL1, TRAF7, SYT12, LHFPL4, ARF3, CALCA, KIF26A, GRP, NOC2LP1, HSPB8, HID1, PHOX2A, MTA1, CBX4, TRIM33, FOXA1, GFRA1, TRIM37, CERS2,
RPS6KB1, NPDC1, SLC9A2, DBNDD1, MANEAL, EIF4G1, P2RY2, GSE1, CEP170B, LARGE1, STRN4, CA12, SAPCD2, RECQL4, CAMSAP3, ADARB1, RTN4RL1, ANXA9, UPF1, ACHE, APPBP2, SEMA4C, CDH1, MLPH, MROH1,
KRT18, GNAS, AP1B1, ENSA, SCRIB, MYO5C, ESRP2, EPN3, RHPN1, VANGL1, KIFC2, ZNF598, PLXNA3, SPDEF, NHERF1, TTC39A, ABCA3, KREMEN2, CLDN3, HEATR6, CALCB, UNC5B, TFF1, BLTP2, SULF2,
NACAD, DLG5, NECTIN2, FAM222A, CSDE1, TMEM203, ISOC1, CCND1, ULK1, CASKIN2, ATP2B3, DOK7, CLUH, CENPB, IPO4, PIEZO1, PTPA, RP11-304C12.4, PPDPF, ESR1, TPD52L1, SF3B4, DNPEP, NCOA3, EPHB4,
SLC37A1, CBFA2T3, ZNRF1, GJD3, USP32, CCDC92, SLC27A4, CYP4F22, XBP1, SLC1A5, RHBDF1, ZNF687, RP11-486A14.1, RIMKLA, TBC1D9B, CELSR2, ADGRL1, NOP9, ZNF512B, CPNE6, SREBF1, PIK3R2, SGCG, MTND5P16, GNB2,
HAGHL, VGF, NRAS, PCDHA14, STUB1, PSMD6, SEMA3C, NRBP1, CDC42BPB, STC2, ACKR3, IQANK1, IGSF3, BMP7, NEFH, NOMO3, SUMO3, ANKRD52, EEF1A2, RARA, HOXC13, CPT1A, NOMO1, KLC2, POM121C,
STARD10, TMEM132A, BCAS3, SSH3, PPT1, TRIM28, UBQLN4, PRKACA, HIPK1, ZNF217, BMP8B, CPSF1, PLCG1, TBX2, CABP7, TMEM64, SLC25A10, BCAM, RELL2, MAZ, LDOC1, PGP, SLC18A3, RHOD, SYTL5,
LMX1B, LLGL2, CACNA1G, SV2C, PPP1R27, LONRF2, EMP2, KRT80, CBX2, PPP1R13B, SLC19A2, TSKU, INTS1, ESR2, CITED4, C5orf63, SEZ6L2, EIF3C, GTF2I, G6PD, FXYD7, KRT8, SLC39A6, CPLX1, FIBCD1,
SYTL2, IRS1, LRP3, GATA3, KCNA1, RMND5B, PPFIA3, CYB561, FBXL19, THEM6, ARHGAP36, KCNK15, FASN, LARP1, FNDC10, SACK1H, PRPH, EEIG1, NACC1, KRT19, TMEM250, GRINA, ATP6AP1, SLC6A2, STS,
TMEM132E, CLTC, SPTSSB, CORO1B, AL589743.1, PREX1, EPPK1, GRHL2, ZNF768, NELFCD, BRIP1, NEFHP1, HAND2, IER5L, FKBP4, SLC5A7, HOXC8, VAPB, NHSL3, RUSC1, SNCG, PCNX3, UTS2, ITPK1, DBH,
ZBTB42, ALDH3B2, SEMA3F, PLPPR3, CHTF18, SULT2B1, SLC5A6, VPS37C, DYNLL2, LPCAT1, CACNA1H, CHRNA3, TBC1D9, FBXO2, APH1A, MIR1199, TONSL, P2RX2, RAB1B, SH3GLB2, TELO2, CACNG4, MAP7D2, PRMT6
